2313287
Homo sapiens, Harmonizome dataset CCLE Cell Line Gene Mutation Profiles

Set type: cell line
Association: gene-cell line associations by mutation of gene in cell line
Measurement: gene mutation by hybrid capture sequencing

Genes (326):
JARID2, ERBB4, KLK7, CDK11B, SPEG, NCAM1, SIX4, DYRK1A, EPHA6, TSSK1B, SCD, MAP3K1, FGF20, LRP2, EPHA3, KSR2, DDX10, TLK1, ADAM12, MCF2, SMURF2, TESK2, VEGFC, LRRC2, TCF3,
PAX5, HAPLN1, LRRK2, TLN1, MAML3, PAK4, NPAP1, KIAA1549, ZNF331, ADGRG4, RPTOR, P4HB, SACS, PAXIP1, SGK2, GRIN2A, PGR, CDK8, MLLT6, VPS13B, CAMK2A, TNKS2, TRPM6, PIK3R1, CDC25C,
HIF1A, PML, ADAM18, SOS1, DIP2C, BLM, HDAC2, MAPK14, ETV1, DYRK4, NCOA3, TRIM33, ATR, GUCY2C, SS18L1, CIC, NOVA1, RIMS2, PSIP1, ERC1, GRIN2B, ESR1, STAT5A, IKZF3, ASPH,
MAP3K14, MAP3K4, CASP7, PRKG2, RPGRIP1, SPTAN1, ITIH6, TRIB2, TRPS1, HSP90AB1, SMAD2, FIP1L1, STK31, TNIK, RBPJ, CCNA1, TWF1, FLNA, CAD, XPA, CIT, SIRT1, CDC42BPB, LRP6, MAST1,
ILK, NR2F1, CHN1, CSNK1G3, TGFB2, MAP4K4, TNK1, RPL22, MAST4, DAPK2, NSD3, CASP4, PMS1, RBBP8, TP63, ROCK1, CACNB2, PIK3R2, BMP4, ADAMTS18, CARD11, FBN1, AKAP12, CHEK2, NUP214,
FANCE, NPR1, GRIA3, WNT1, STK24, CDKN1A, RPS6KA5, CDK20, RIPK3, HNF1A, PDIK1L, PPM1E, BRIP1, NOTCH1, STRN4, TRIM24, ERCC5, ITGB1, HSPB8, BRD4, FBN2, ACACB, FGFR2, MTMR11, ZNF217,
AKT3, AKT1, CLTCL1, MAP3K12, ACACA, EML4, HDAC6, LNX2, KPNA5, FZD1, TAF1L, ITPR2, TOX3, GSDME, CSPG4, ANKK1, CNTN6, ZNF423, ITGB4, FOXP1, GCNT2, NLK, RHPN2, PTK7, DCLK1,
BICRA, HDAC4, MTUS2, LAMP1, TTN, HMMR, PRCC, DKK1, STK11, PRKD3, F12, FNTA, STAG3, NR1H2, PRKCH, ARHGAP29, BIRC6, TRRAP, PTEN, CDK14, BCL9, NFATC1, PIK3C2B, NIPBL, CSMD3,
CCNB1, PAX3, MCM3AP, DOCK3, CDK3, ACVR1C, MASTL, KTN1, WDHD1, POMK, ZBTB16, CDH2, CBL, BTG1, EIF4G1, TP53BP1, MAP3K6, FLNB, WNK4, PIK3C2A, TGFB3, WRN, WNK1, NUTM1, PRAG1,
PCM1, RAPGEF2, CSNK1A1L, CHL1, NTRK3, PLPP5, NFIA, PTPRU, ABL2, RAD50, TLR3, ZNF608, CUBN, NRK, N4BP2, CD40, PLCG2, TIE1, CDC25A, ARID1A, TAOK2, ALPK2, BRD2, WLS, FLI1,
CDH1, ERCC2, SPEN, LTK, CCNB1IP1, MAP3K19, FN1, AKAP9, TTK, GPC3, TGFBR2, ALS2, NCOA2, OBSCN, MAP3K7, EPHA7, BMPR2, PIK3CD, PDE4DIP, GLI1, NEK3, CDK4, TP53RK, PRKCA, GLI2,
JAG1, GLI3, PDGFRA, CLK1, SMG1, MTOR, IRS1, ACVR2B, MGA, TSC1, LRP1B, PTPN22, CCND2, PLK2, ROBO1, UNC79, PCDH15, LATS2, PRKDC, CTNNA2, CHD8, MYLK, NGFR, DST, CNBP,
HOXD10, FRS2, MYH11, TG, CNTRL, ADAM28, AXIN2, ITGA7, KMT2C, MAP2K6, EDN1, FNBP1, DNAH8, RAP1GDS1, TP73, AGAP2, TSSK3, CSF1R, STK35, ADGRB1, FLNC, EXT1, GAS7, KMT2A, NOTCH4,
ACVR1B
